positive regulation of dendritic cell differentiation (GO:2001200)
Mus musculus, miEAA, GO Annotations indirect mature

microRNAs (6):
- mmu-miR-216b-5p
- mmu-miR-216a-5p
- mmu-miR-212-3p
- mmu-miR-292a-5p
- mmu-miR-290a-5p
- mmu-miR-142a-3p
